Organism: Mus musculus
Source: Gene Ontology annotations
Aspect: biological process
Evidence codes: IDA direct assay; IEA electronic annotation; IMP mutant phenotype; ISO sequence orthology; ISS sequence or structural similarity; NAS non-traceable author statement

Genes annotated directly (10):
- Carmil2 (capping protein regulator and myosin 1 linker 2): involved in, ISS; ISO
- Ddr2 (discoidin domain receptor family, member 2): involved in, IMP PMID:11723120
- Fscn1 (fascin actin-bundling protein 1): involved in, ISS; IEA; ISO
- Meltf (melanotransferrin): involved in, IEA; ISO
- Pdpn (podoplanin): involved in, ISS; ISO
- Plau (plasminogen activator, urokinase): involved in, IEA; ISO
- Plaur (plasminogen activator, urokinase receptor): involved in, IEA; ISO
- Sema5a (sema domain, seven thrombospondin repeats (type 1 and type 1-like), transmembrane domain (TM) and short cytoplasmic domain, (semaphorin) 5A): involved in, NAS PMID:19850054
- Stat3 (signal transducer and activator of transcription 3): acts upstream of, ISO
- Tgfb2 (transforming growth factor, beta 2): involved in, IDA (occurs in microvascular endothelial cell) PMID:21984612

Genes annotated directly: involved in, ISO (4):
- Clasp1 (CLIP associating protein 1)
- Clasp2 (CLIP associating protein 2)
- Cttn (cortactin)
- Il6 (interleukin 6)

Complexes and other annotated entities (1):
- Heparanase complex: involved in, NAS PMID:25732677

GO term: positive regulation of extracellular matrix disassembly
Any process that increases the rate, frequency or extent of extracellular matrix disassembly. Extracellular matrix disassembly is a process that results in the breakdown of the extracellular matrix.
Identifier: GO:0090091
Parent terms: is a regulation of extracellular matrix disassembly; is a positive regulation of extracellular matrix organization
Regulates: positively regulates extracellular matrix disassembly
